# hsa-miR-590-5p

Organism: Homo sapiens
Source: DIANA-TarBase v9

Targets supported by HITS-CLIP (369):
CCDC71L, RNF145, UGGT1, MOB4, MAP1A, ZC3H15, SPTAN1, TMEM260, MRFAP1, DTNA, DYRK1A, STXBP1, SLITRK4, NAALAD2, ZNF622, MOGS, TLN2, SOS2, XPO1, PKP4, OTUD7B, IFT172, NLGN2, PCNX1, BICD2,
DST, MAP1LC3B2, SBNO1, RASAL1, ADNP2, PGRMC1, EPHA4, ENSG00000285901, RALGAPA1, BAP1, KLF7, KDM5B, USH1G, SF3B3, SRPK2, DCUN1D1, PRKCG, CCN3, RAVER1, CLIP1, RUNX1T1, SNX8, PDS5B, CIT, DIRAS2,
NEFM, DCUN1D4, EXOC4, NUMA1, KMT2A, STXBP3, CNOT8, PRKCE, HLTF, CADPS, PDK2, ZMYND11, ZNF10, CRIM1, TBC1D10B, GPR158, RPS5, HECTD1, CUL2, SAMD5, FAM193B, PTPN4, RWDD3, ENSG00000283321, ARB2A,
TMOD3, API5, CCDC30, RMDN3, UBA3, ACSS2, GGNBP2, SMAD1, TRIM24, SBDS, APC2, USP32, TTC14, OGT, CAMSAP3, KCNMA1, PODXL, SRSF11, ARNT2, BMPR2, HIP1R, GLRX2, MON2, KCTD8, PITHD1,
EIF2B1, LIG4, SRPX2, SPTBN1, SP4, CHSY3, RMND5B, CREG2, RIC8B, ITGB3, VCP, RECK, USP11, ADAM9, EIF3CL, ZBTB11, LRRTM2, RABL6, SLC38A10, ENSG00000259753, SYNJ1, SLC25A44, TRAP1, ACVR2B, HIBADH,
GPATCH2, KLF9, SC5D, ZYG11B, ZC3H14, HSPG2, OSBPL10, LRP6, VPS13A, SORBS2, FAT4, EIF3C, PPAT, N4BP2L2, TDRD7, ACACA, SMURF1, SEC22A, SLC1A4, SORL1, CPEB2, WWP1, SYPL1, SNX33, SLAIN1,
KDM2B, NCAM1, RASGRF2, SOCS2, TLCD4-RWDD3, GABRA3, KHDRBS2, DDX52, FMNL2, APC, AMIGO1, ELAPOR1, TXNRD3, FANCL, AHCYL1, RPL31, TM6SF1, SLC38A3, ABR, DDB1, DNAJC1, RNF181, MARK3, MADD, NR2C2,
MYO6, SOCS6, KCNH5, MBD5, HS6ST3, ABHD10, GPATCH2L, HECW2, URB1, CKAP5, TADA2A, UBN2, PTPRA, GLI2, PHLPP1, SPON1, ZSWIM6, SMCHD1, WIPF1, TRPM3, MBNL2, GPRASP1, CAMTA1, WSB1, EPS15,
NUCB2, PDE1C, REPS2, FERMT2, ZNF654, RICTOR, DLC1, MDN1, GGCX, NFIX, MORC2, ADGRL3, PUM2, PELO, LAS1L, NSF, ABCC5, WASF2, STK3, KLHL9, FNBP1, TRAK2, LRP12, WDR70, PCDH9,
TLN1, ETS2, DNAJB14, RRAGB, SMC5, CXXC4, NUDT10, KDM5C, CNIH1, CFAP74, NTRK3, STAT1, WASF3, ROCK2, CACNA2D2, CDH2, TEKT2, LDB1, TOPORS, CNOT6, SLC4A10, NPC1, KALRN, PPIP5K2, HAUS6,
UBR5, PIK3CB, RAPH1, TRIM66, SCN1A, ITSN1, DLGAP1, SNTB2, OSBPL7, EZH1, ABAT, HNRNPA3, THRB, VLDLR, CSGALNACT1, IQSEC2, PTPRT, DTD2, ATXN7, RBFOX2, ITSN2, ARHGAP32, NUP155, CALB2, TMEM47,
GGA1, AKAP7, TACC1, FMR1, ZNF711, PRDM4, EIF4A2, DLG5, TRAF7, CSNK1A1, BSN, RPRD1A, PLCG2, MEF2C, ROBO2, GLS, SETX, IQSEC1, MAGEE1, KBTBD7, PITPNA, CHIC1, RRAGD, NNT, DNM3,
YARS1, NSMCE4A, CLOCK, LINGO2, CRYM, PLEKHA2, TEAD1, MATCAP2, KDM1B, CSF1R, FAM76A, PLS3, SRSF5, MYO5B, RLIM, TDRKH, VWF, NOMO2, ITPK1, LRRC28, FBXO33, LTV1, RDH10, ERC2, DYNC1H1,
GABPB1, TNRC6C, SLC31A1, MAP3K21, SLC35F3, ARF4, PDZD4, FAM168B, RWDD2B, ENSG00000285827, ITGA5, MBTPS2, TLCD5, DOCK9, LARP1, RPH3A, SPACA9, NRXN3, ZZEF1, MYH10, PLPPR5, PKD2, ENSG00000285218, SYNE2, CANX,
MAPK10, SEZ6L, STK36, HIPK1, RGPD5, MCF2L, ATP2C1, CCND2, NCOR1, MAP2, EPAS1, CCDC92, USP24, ZC3H12C, NDUFAF4, MARCHF6, PLIN2, CASKIN1, MTCL2

Targets supported by HITS-CLIP, PAR-CLIP (52):
FNIP2, DAG1, HSPH1, ZFP36L2, CNN3, STK26, HK2, ZBTB20, ATPAF1, DYRK2, SMAD7, STRN, FTL, SMARCD1, PIK3R1, PTPN12, CAND1, MAZ, PTK2, CLCC1, LEMD3, PBRM1, DENND5A, GARRE1, GLCCI1,
KIF3B, TNRC6B, PFKM, RMND5A, RC3H2, NUFIP2, PKN2, RYR2, GATAD2B, N4BP2L1, RORB, VIM, CUL3, SMARCA2, NCOA1, PPTC7, RFX7, DCAF11, SESN3, ENAH, MDM2, PSMA7, RC3H1, CREBL2, MEX3C,
GOLGB1, MBNL1

Targets supported by Luciferase Reporter Assay (1):
EDN1

Targets supported by PAR-CLIP (439):
ABCC12, ABLIM1, ACSL4, ADCY2, ADCY7, ADPGK, AGO2, AGPAT3, AHSA1, AIMP1, AKAP12, AKAP13, AKIRIN1, ALCAM, ANAPC5, ANAPC7, ANKRD11, ANKRD17, ANKRD26, ANKRD28, ANKRD33B, ANKRD50, ANKRD52, ANKRD53, AP3S1,
APOL6, ARHGAP11A, ARHGDIA, ARID1A, ARIH1, ARL15, ARL8A, ARMC1, ARNT, ASF1A, ASH1L, ATAT1, ATM, ATOSA, ATXN1L, ATXN7L1, BAIAP3, BAZ1B, BBX, BCL11A, BCL2, BLOC1S2, BRD2, BRD4, BRD8,
BRMS1L, BTBD3, BZW1, C21orf91, C5orf24, C6orf62, C6orf89, CACNA1E, CARM1, CBLL1, CBX4, CBX6, CCDC47, CCDC88B, CCDC90B, CCND1, CCNG2, CCNI, CCT6A, CD274, CD48, CDC42SE2, CDC50A, CDC73, CDK6,
CDKN1B, CETN3, CHD2, CHD4, CHP1, CKS2, CLCN3, CLINT1, CLMP, CLNS1A, CNNM4, CNOT1, CNP, CPEB3, CRKL, CRTC3, CSE1L, CSNK2A1, CTDP1, CTNNB1, CUX1, DAXX, DCK, DCTN4, DDHD1,
DDX17, DENND1A, DERL2, DHX15, DIPK1A, DIPK2A, DNAI3, DNAJA1, DNAJB4, DNAJB9, DOCK10, DRAM1, DSTYK, DUSP16, DUSP6, ECT2, EEA1, EFCAB14, EIF3J, EIF4G2, EIF5A, ENSG00000283765, EP300, EPB41L4A, ESRRG,
EXOC8, FANCI, FARSB, FASTKD2, FBXL18, FBXO28, FNDC3B, FOXK2, FOXN2, FOXP2, FRS2, FYN, G2E3, G3BP2, GBF1, GOLGA8B, GPAT3, GPBP1L1, GPI, GRB10, GRHL1, GRHL2, GSK3A, GUF1, H2BC3,
H3-3B, HBP1, HBS1L, HELB, HIC2, HINT1, HIPK3, HMMR, HNRNPA2B1, HNRNPDL, HNRNPH2, HNRNPU, HPF1, HSPA4L, HSPA5, ICE2, IDI1, IFT54, IGDCC4, IGF2R, IKZF2, IL12A, IMP3, INF2, ING2,
INO80D, INSIG1, ITGB2, ITPRIPL2, JARID2, KATNAL1, KATNBL1, KCMF1, KCNC4, KCTD20, KDM2A, KDM4B, KHDRBS1, KIAA0825, KIF18A, KIF5B, KLF3, KLF6, KLHL15, KLHL20, KLHL5, KNL1, LANCL1, LBH, LCOR,
LIFR, LIMA1, LRIF1, LSM1, LSM14A, MAF1, MAGI1, MAML2, MAP2K7, MAP3K1, MAP3K2, MAP3K7, MBNL3, MCL1, MCM6, MDFIC, MDH1, MED13, MED26, MED4, MED9, MEF2A, MGA, MICOS10, MINDY2,
MINPP1, MKLN1, MLXIP, MRPL58, MRPS5, MSANTD4, MSL1, MTA1, MTMR3, MTMR4, MTOR, MTREX, MXI1, MYH15, MYLIP, MYO5A, NAA50, NARS1, NCBP2AS2, NCKAP1L, NDUFC1, NDUFS1, NDUFS8, NFATC3, NFIB,
NLRP5, NMT1, NONO, NR3C1, NR4A1, NRIP1, NRIP3, NUCKS1, NXF1, OAS3, OXR1, PABPC3, PAFAH1B2, PAG1, PALM2AKAP2, PANK3, PARP1, PAX9, PCBP1, PCBP2, PDE4D, PDE7A, PDGFRB, PDHA1, PDXK,
PDZD8, PEBP1, PEG10, PHF12, PIKFYVE, PIR, PISD, PIWIL1, PLAG1, PNISR, PNPLA6, POFUT3, POLI, POLL, POPDC1, PPARD, PPFIA1, PPP1CC, PPP1R12A, PPP2R5E, PRDM11, PRDM2, PRKAA1, PRKAB2, PRKD3,
PRMT5, PRP4K, PSMA4, PSMD1, PSMD11, PSMD2, PTBP3, PTK7, PTN, PYGB, QARS1, RAB11FIP1, RAB11FIP2, RAB14, RAB30, RAB6A, RABGAP1L, RACGAP1, RAF1, RALGAPB, RANBP2, RAP2A, RASA2, RASL10B, RBCK1,
RBL1, RBM12B, RBM14, RBM22, RBM26, RBM27, REST, RLF, RNF38, RNF41, RPF1, RPL19, RPRD2, RPS23, RPS6KB2, RSRC2, RTL6, RTL8C, SAMD8, SAMD9, SAR1A, SATB1, SCD, SEMA3F, SEMA4D,
SERINC3, SETD5, SGCB, SGMS1, SH3PXD2A, SHANK2, SIK2, SKP1, SLC12A2, SLC16A10, SLC25A5, SMAD4, SMC1A, SMIM38, SMPD4, SMYD1, SNRPF, SOD2, SPATA31F1, SPOPL, SPRED1, SRSF1, SRSF2, STAT3, STIL,
STIP1, STRN3, STT3A, STXBP5, SUZ12, TAF4B, TBC1D12, TBL1XR1, TENT5A, TEX261, TFAP4, TFCP2, TFDP2, THOC2, THUMPD2, TIPIN, TMED8, TMEM165, TMEM168, TMEM184C, TMEM209, TMTC2, TNPO1, TNRC6A, TOP2B,
TP53INP2, TP73, TPD52, TRAIP, TRIM16L, TTC21B, TTC4, TTF2, TUBGCP4, UBE4B, UGCG, UNC13A, UQCRH, URGCP, USP10, USP28, VIRMA, VMA12, WDR33, WDR36, WDR48, XPO5, XRCC5, XRN2, YOD1,
YY1, ZBTB41, ZDHHC7, ZFC3H1, ZFHX3, ZFP36L1, ZFYVE26, ZHX1, ZMYM2, ZNF281, ZNF445, ZNF609, ZNF709, ZZZ3

Targets supported by PAR-CLIP, qCLASH (1):
MT-CO1

Targets supported by qCLASH (3):
- GNS (glucosamine (N-acetyl)-6-sulfatase)
- MT-ATP6 (mitochondrially encoded ATP synthase 6)
- ZNF107 (zinc finger protein 107)
